Uptake and function of anthrax toxins
Homo sapiens, Harmonizome dataset Reactome Pathways 2024

Link: https://reactome.org/PathwayBrowser/#/R-HSA-5210891
Set type: pathway
Association: protein-pathway associations from curated pathways
Measurement: association by literature curation

Genes (11):
- MAP2K2 (mitogen-activated protein kinase kinase 2)
- ANTXR1 (ANTXR cell adhesion molecule 1)
- FURIN (furin, paired basic amino acid cleaving enzyme)
- PDCD6IP (programmed cell death 6 interacting protein)
- MAP2K7 (mitogen-activated protein kinase kinase 7)
- MAP2K6 (mitogen-activated protein kinase kinase 6)
- MAP2K3 (mitogen-activated protein kinase kinase 3)
- MAP2K4 (mitogen-activated protein kinase kinase 4)
- ANTXR2 (ANTXR cell adhesion molecule 2)
- CALM1 (calmodulin 1)
- MAP2K1 (mitogen-activated protein kinase kinase 1)
